# Dmel\CG9876 (uncharacterized protein)

Organism: Drosophila melanogaster
Source: TFLink, small- and large-scale evidence

Targets (36):
Alg3 Asator CG10373-RA CG3009 CG34126 CG34126-RB CG4497 CG4586 CG7841 CG8079 CG8132 CG8892 Chchd2 CHMP2B Chro dp22 eIF1 HmgZ Jwa l(2)not2 mRpL41 Nelf-E Nup37 PlexB RpL14
RpL17 RpL28 RpL34b RpS27 RpS5a Setd3 Sox14 Ssl1 Tcs5 TRAM Z600
